Organism: Pseudomonas aeruginosa PAO1
Source: Gene Ontology annotations
Aspect: biological process
Evidence codes: IEA electronic annotation

Genes annotated directly: involved in, IEA (4):
PA1194 PA1819 braG putP

Further genes annotated to more specific terms (36):
ambA arcD braB braC braD braE braF braZ dctA gltS lldP PA0119 PA0216 PA0220 PA0241 PA1051 PA1340 PA1485 PA1977 PA2004 PA2039 PA2322 PA2349 PA2350 PA2351
PA2916 PA3234 PA4606 PA4757 PA4779 PA4910 PA4912 PA5249 PA5503 PA5504 PA5530

GO term: carboxylic acid transmembrane transport
The process in which carboxylic acid is transported across a membrane.
Identifier: GO:1905039
Parent terms: is a carboxylic acid transport; is a transmembrane transport
Child terms with annotated genes: uronic acid transmembrane transport (1); aspartate transmembrane transport (2); acetate transmembrane transport (1); proline transmembrane transport (2); lactate transmembrane transport (1); aldonate transmembrane transport (3); D-alanine transmembrane transport (7); D-methionine transmembrane transport (5); succinate transmembrane transport (2); malate transmembrane transport (2); pyruvate transmembrane transport (1); malonic acid transmembrane transport (1); L-alpha-amino acid transmembrane transport (24); methionine import across plasma membrane (1); isoleucine transmembrane transport (5)
